Cell type: Stromal cells, Skeletal Muscle
Species: Mus musculus
Database: singleCellBase
Papers: Caloric Restriction Reprograms the Single-Cell Transcriptional Landscape of Rattus Norvegicus Aging
Tissue: Skeletal Muscle

Markers, PMID 32109414 (1):
- Dcn (decorin)
